Organism: Homo sapiens
Source: Gene Ontology annotations
Aspect: biological process
Evidence codes: IEA electronic annotation; IMP mutant phenotype; ISS sequence or structural similarity

Genes annotated directly (3):
- DCHS1 (dachsous cadherin-related 1): involved in, IMP PMID:26258302
- NOTCH1 (notch receptor 1): involved in, IMP PMID:16025100
- ZFPM1 (zinc finger protein, FOG family member 1): involved in, ISS; IEA

GO term: mitral valve formation
The developmental process pertaining to the initial formation of the mitral valve from unspecified parts. This process begins with the specific processes that contribute to the appearance of the discrete structure and ends when the structural rudiment is recognizable.
Identifier: GO:0003192
Parent terms: is a atrioventricular valve formation; part of mitral valve morphogenesis
